cytoplasmic side of apical plasma membrane
Drosophila melanogaster, Gene Ontology annotations

The leaflet of the apical region of the plasma membrane that faces the cytoplasm, including any protein embedded in, attached to, or peripherally associated with it.

Identifier: GO:0098592
Parent terms: is a cytoplasmic side of plasma membrane; part of apical plasma membrane
Aspect: cellular component
Evidence codes: IDA direct assay; IEA electronic annotation

Genes annotated directly (13):
- baz (bazooka): located in, IDA PMID:18424141
- CG10939 (uncharacterized protein): is active in, IDA PMID:20215404; IDA PMID:31364377
- ex (expanded): located in, IDA PMID:10683183; IDA PMID:20159599; IDA PMID:20498073; IDA PMID:24778256
- exp (expansion): is active in, IDA PMID:36689563
- kibra (kibra): located in, IDA PMID:20159598; IDA PMID:20159599
- l(2)gd1 (lethal (2) giant discs 1): located in, IDA PMID:17084358
- Mer (Merlin): is active in, IDA PMID:20159599; IDA PMID:22133918; IDA PMID:25204795 | located in, IEA
- Moe (Moesin): is active in, IDA PMID:22133918; IDA PMID:31364377 | located in, IEA
- Rab35 (Rab35): located in, IDA PMID:22407366
- reb (rebuf): is active in, IDA PMID:36689563
- Stat92E (Signal-transducer and activator of transcription protein at 92E): located in, IDA PMID:18424141
- Vinc (Vinculin): located in, IDA PMID:27831494
- wkd (whacked): located in, IDA PMID:22407366
